Transcription factor: IRX2 (iroquois homeobox 2)
Species: Homo sapiens
Database: ChEA3 tissue library, colon
Content: genes co-expressed with the factor in samples of this tissue

Co-expressed genes (300):
RPSAP61, ZNF878, IFNWP2, RTN4R, IFITM10, PSD2, SPATA31H1, EIF4BP7, GUCY2D, RP11-342M1.6, PALS2, CFAP161, RP11-728K20.1, NUTM2F, ZNF92, RP11-1035H13.3, KCNB2, PRX, RPS18, RPS19, ULBP3, EEF1GP1, PITHD1, HSP90AA6P, FBXO33,
PCDHA8, UBE2SP2, RP11-355O1.7, EEF1A1P4, ATP6V1E1P1, PRKCI, PCDHAC1, ZBTB46, TIGD3, CDKL4, PSMC6, RPS7, RP11-371A22.1, RPL26, FAM53A, DPY19L1P2, DBR1, EEF1A1P9, GPER1, KRTDAP, MATCAP2, TMEM38A, HSF2, RPL4, PLLP,
ZNF184, DNA2, SLC6A3, IFNA12P, RPS17, CFAP45, H2AC25, ATP6V1A, TWF1P1, RIMBP3C, NUTM2E, RPL32P29, PPP4R2, S100A5, ZBTB11, RPS27P29, ATP5F1EP2, GTF2B, RP11-723O4.6, STOX1, SIRT1, RP11-342M1.7, MSH4, GTF2IP5, TMEM81,
PPA1, CD55, HSPA4, KCNJ4, MEX3C, SLCO1B7, DNAJA1, H2AZ2, FNIP1, RPL17P22, EEF1A1P1, RHOT1P3, RBBP5, FNDC7, RPL6, LRRC8E, RPL37A, RP11-125O5.2, ASB10, RP11-959F10.6, HSP90AB2P, MICU1, HIPK4, RP11-667F9.1, YWHAQP7,
CDK5R1, KLK7, EVPLL, GARIN5B, SREK1IP1, TNFRSF10D, NMB, RPL39, ALLC, WNT11, ZSCAN21, FUT5, SUPV3L1, RP11-174O3.1, RPS3A, HNRNPCP1, SKP1P1, KLHL15, H3C6, DLX2, EEF1G, RPS7P4, SPATA22, AC107982.4, AMD1,
CTRB2, RP11-496I2.5, GOLGA6A, PSMC2, CATSPERD, LYRM1, RP11-849F2.7, KATNA1, CCSAP, PPIAP9, CCDC126, RP11-2C24.5, LIN54, CTD-3138B18.4, UXS1, ZSCAN12P1, TMEM38B, RP11-849F2.10, WDR45BP1, IFNA2, RANBP6, SPMAP1, GPR156, CDC14B, ZNF263,
RPSAP53, CFAP53, RAD51AP2, FAM47B, TPT1, IFNA1, ANKRD31, TEKT3, CTB-164L20.1, RFPL3S, SLC22A10, AC024937.2, SLC6A13, CBX8, CCNB1IP1P1, GTF2IRD1, ANKRD26P1, NUP210L, CCDC62, GARIN1A, CELSR3, ZNF410, TGIF2-RAB5IF, PCDHA1, RRN3,
C20orf173, GS1-124K5.2, HOMER1, SLC25A20P1, RAET1L, GNPDA1, RPS24, AC109829.1, DIPK2A, SAR1A, AD000091.3, KLK6, GNAT1, CTNNA1P1, RLF, PCDHA13, RP11-29H23.5, SOX8, SLC7A5P1, S100A2, IL31, ZNF485, LDHAP7, RBM27, RPL36AP15,
RNF148, BAZ1A, EEF2, RP3-477O4.5, DCDC2B, CDK7, RPS15A, TAS1R1, CITED1, KRT18P17, DIS3, GAGE10, ZNF286A, ATF4P4, HSPD1P10, LEMD1, RPL24P4, WDR47, MAP1LC3B2, RPS3, DDX50, ZNRF3, RPS10, RPSAP47, PALS1,
ARL13B, C6orf15, SNX16, TTC41P, EIF4B, TYW1B, FABP12, AP000438.4, CSPG5, ZNF501, SAMD8, SPINK8, EEF1DP8, WIPI2, HACD3, ADAM5, NKX2-5, B3GNT4, NUP133, DCDC2C, BMP7, IL17F, DCT, ATP6V1H, RPL5,
SPACDR, VHLL, GID8, RP1-130H16.18, RP11-102M11.1, PMS2P6, TFAM, GATC, RP11-256K7.1, RSL24D1, RP11-863K10.4, ZNF124, CAMSAP1, MAN1A2, MINDY2, MEIOB, SPAG6, ZNF473, RSPH10B2, GPR19, AC093616.4, MSX2, HOXC6, G3BP2, ZNF77,
DNAI2, ZNF670, WDR49, AC016831.6, CTB-60E11.11, DNAH10, AURKA, H2BC12L, TYW1, RSL1D1, UBTFL6, ZNF143, OSBPL3, SERPINB5, RPS4X, SMAD7, CCNT1, OR2C1, CCDC187, PSMA3, ERCC6L, RAE1, XPOTP1, OR4D2, RPL35A
